Relations of Homo sapiens E2F4 in curated interaction databases, through Pathway Commons (part 1 of 2)

E2F4 interacts with AAMP (BIND) [PMID 11799067, 15525513, 15782160]; AATF (BioGRID) [PMID 35253629]; ABCF1 (BioGRID) [PMID 35253629]; ABHD2 (BIND) [PMID 11799066, 11799067, 15525513, 15782160]; ACADM (BioGRID) [PMID 35253629]; ACADVL (BioGRID) [PMID 35253629]; ACD (BIND) [PMID 11799067, 15525513, 15782160]; ACIN1 (BioGRID) [PMID 35253629]; ACP1 (BioGRID) [PMID 35253629]; ACR (BIND) [PMID 11799066, 11799067, 15525513, 15782160]; ADAMTS6 (BIND) [PMID 11799067, 15525513, 15706352, 15782160]; ADCY1 (BIND) [PMID 11799067, 15525513, 15782160]; ADIPOQ (BIND) [PMID 10766737, 11799067, 15525513, 15782160]; AEN (BIND) [PMID 11799066, 11799067, 15525513, 15782160]; AFG1L (BIND) [PMID 11799066, 11799067, 15525513, 15782160]; AHCY (BioGRID) [PMID 35253629]; AK1 (BioGRID) [PMID 35253629]; AKAP12 (BIND) [PMID 11799066, 11799067, 15525513, 15782160]; AKAP8 (BioGRID) [PMID 35253629]; AKAP8L (BioGRID) [PMID 35253629]; AKT1 (BIND) [PMID 11799067, 15525513, 15706352, 15782160]; AKT1S1 (BIND) [PMID 11799067, 15525513, 15782160]; ALDH8A1 (BIND) [PMID 11799066, 11799067, 15525513, 15782160]; ALG5 (BIND) [PMID 11799066, 12629508]; ALOX5AP (BIND) [PMID 11799067, 15525513, 15782160].
E2F4 interacts with AMELX (BIND) [PMID 11799066, 11799067, 15525513, 15782160]; AMOTL2 (BioGRID) [PMID 35253629]; ANAPC15 (BIND) [PMID 11799066]; ANK3 (BioGRID) [PMID 35253629]; ANP32A (BioGRID) [PMID 35253629]; ANP32E (BioGRID) [PMID 35253629]; AP1B1 (BIND) [PMID 11799066, 11799067, 15525513, 15782160]; AP1S1 (BioGRID) [PMID 35253629]; AP2A1 (BioGRID) [PMID 35253629]; AP2B1 (BioGRID) [PMID 35253629]; AP3S2 (IntAct/BioGRID) [PMID 21988832]; APC (BIND) [PMID 11799067, 15525513, 15706352, 15782160]; APOA1 (BIND) [PMID 11799067, 15525513, 15782160]; APOC3 (BioGRID) [PMID 35253629]; APOO (BioGRID) [PMID 35253629]; AR (BIND/BioGRID) [PMID 11799066, 11799067, 15525513, 15782160, 22508987]; ARHGAP11A (BIND) [PMID 11799066, 11799067, 15525513, 15782160]; ARHGAP4 (BIND) [PMID 11799066, 11799067, 15525513, 15782160]; ARHGEF17 (BioGRID) [PMID 35253629]; ARHGEF19 (BIND) [PMID 11799066, 11799067, 15525513, 15706352, 15782160, 15861133]; ARHGEF39 (BIND) [PMID 11799067, 15525513, 15782160]; ARHGEF5 (BIND) [PMID 11799067, 15525513, 15782160]; ARID1A (HPRD) [PMID 17255939]; ARID3A (BioGRID) [PMID 15017387]; ARL6IP6 (BioGRID) [PMID 35253629].
E2F4 interacts with ARNT2 (BIND) [PMID 11799066, 11799067, 15525513, 15782160]; ARPC4 (BIND) [PMID 10766737, 11799067, 15525513, 15782160]; ASCC2 (BIND) [PMID 11799066, 11799067, 15525513, 15782160]; ASF1A (BioGRID) [PMID 23602572]; ASH2L (BioGRID) [PMID 17612494]; ASIC2 (BIND) [PMID 10766737, 11799066, 11799067, 15525513, 15782160]; ASIC4 (BIND) [PMID 11799067, 15525513, 15782160]; ASNS (BIND) [PMID 11799067, 15525513, 15782160]; ASPH (BioGRID) [PMID 35253629]; ATAD2 (BioGRID) [PMID 20855524]; ATM (BIND) [PMID 11799067, 15525513, 15782160]; ATP1A1 (BioGRID) [PMID 35253629]; ATP1B1 (BIND) [PMID 11799066, 11799067, 15525513, 15706352, 15782160, 15861133]; ATP1B3 (BioGRID) [PMID 35253629]; ATP5F1D (BioGRID) [PMID 35253629]; ATP5MF (BioGRID) [PMID 35253629]; ATP5PO (BIND) [PMID 15525513, 15782160]; ATP6AP1 (BIND) [PMID 11799066, 11799067, 15525513, 15782160]; ATXN2L (BioGRID) [PMID 35253629]; AURKB (BIND) [PMID 10766737, 11799066, 11799067, 15525513, 15782160]; BAG2 (BioGRID) [PMID 35253629]; BAGE3 (BIND) [PMID 15525513, 15782160]; BAX (BIND) [PMID 11799067, 15525513, 15782160]; BBC3 (BIND) [PMID 11799067, 15525513, 15782160]; BCCIP (BIND) [PMID 10766737, 11799067, 15525513, 15782160].
E2F4 interacts with BCL2 (BIND) [PMID 11799066, 11799067, 15525513]; BCL2L11 (BIND) [PMID 11799067, 15525513, 15782160]; BCL7A (BioGRID) [PMID 35253629]; BGLAP (BIND) [PMID 11799066, 11799067, 15525513, 15706352, 15782160, 15861133]; BID (BIND) [PMID 11799066, 11799067, 15525513, 15782160]; BIK (BIND) [PMID 11799066, 11799067, 15525513, 15782160]; BIRC2 (BIND) [PMID 11799067, 15525513, 15782160]; BIRC3 (BIND) [PMID 11799067, 15525513, 15782160]; BIRC5 (BIND) [PMID 10766737, 11799066, 11799067, 15271987, 15525513, 15782160]; BLVRB (BIND) [PMID 11799067, 15525513, 15782160]; BMP15 (BIND) [PMID 11799066, 11799067, 15525513, 15782160]; BMS1 (BioGRID) [PMID 35253629]; BNIP1 (BIND) [PMID 11799067, 15525513, 15706352, 15782160]; BPIFB4 (BIND) [PMID 10766737, 11799067, 15525513, 15782160]; BRCA1 (BIND/BioGRID) [PMID 9244350, 21102443]; BRCC3 (BIND) [PMID 11799066, 11799067, 15525513, 15782160]; BRD2 (BIND) [PMID 11799066, 11799067, 15525513, 15782160]; BRD4 (BioGRID) [PMID 35253629]; BRD8 (BIND) [PMID 11799067, 15525513, 15706352, 15782160]; BRINP2 (BIND) [PMID 11799066, 11799067, 15525513, 15706352, 15782160, 15861133]; BRWD1 (BIND) [PMID 15525513, 15782160]; BTRC (BIND) [PMID 10766737, 11799067, 15525513, 15782160]; C15orf40 (BIND) [PMID 11799066, 11799067, 15525513, 15782160]; C1QTNF2 (BIND) [PMID 11799067, 15525513, 15706352, 15782160]; C1orf35 (BIND) [PMID 11799066, 11799067, 15525513, 15706352, 15782160, 15861133].
E2F4 interacts with C20orf141 (BIND) [PMID 10766737, 11799067, 15525513, 15782160]; C2orf49 (BioGRID) [PMID 35253629]; C5orf22 (BIND) [PMID 11799066]; CACFD1 (BIND) [PMID 11799067, 15525513, 15782160]; CACNB3 (BIND) [PMID 11799066, 11799067, 15525513, 15782160]; CAGE1 (BIND) [PMID 11799066, 11799067, 15525513, 15782160]; CALR (BioGRID) [PMID 35253629]; CAMK2A (BIND) [PMID 11799067, 15525513, 15706352, 15782160]; CAV1 (BIND/BioGRID) [PMID 11799067, 15525513, 15782160, 35253629]; CAV2 (BIND) [PMID 11799067, 15525513, 15782160]; CBX1 (BioGRID) [PMID 35253629]; CCAR1 (BioGRID) [PMID 35253629]; CCDC12 (BioGRID) [PMID 35253629]; CCDC14 (BIND) [PMID 10766737, 11799067, 15525513, 15782160]; CCDC183 (IntAct/BioGRID) [PMID 26186194, 28514442, 33961781]; CCDC77 (BIND) [PMID 11799066]; CCDC86 (BioGRID) [PMID 35253629]; CCL2 (BIND) [PMID 10766737, 11799066, 11799067, 15525513, 15782160]; CCL27 (BIND) [PMID 11799067, 15525513, 15782160]; CCN2 (BIND) [PMID 11799066, 11799067, 15525513, 15782160]; CCNA2 (BIND/BioGRID) [PMID 10766737, 11799067, 15525513, 15782160, 33961781]; CCNB1 (BIND) [PMID 11799067, 15525513, 15706352, 15782160]; CCND1 (BIND) [PMID 11799067, 15525513, 15782160]; CCND2 (BIND) [PMID 11799066, 11799067, 15525513, 15782160]; CCNE1 (BioGRID/HPRD) [PMID 9891079, 12096339].
E2F4 interacts with CCNO (BIND) [PMID 11799067, 15525513, 15706352, 15782160]; CCNY (BioGRID) [PMID 35253629]; CCRL2 (BIND) [PMID 15782160]; CD209 (BIND) [PMID 11799067, 15525513, 15782160]; CD2BP2 (BioGRID) [PMID 35253629]; CD82 (BIND) [PMID 11799067, 15525513, 15782160]; CDC14B (BIND) [PMID 11799067, 15525513, 15782160]; CDC20 (BIND) [PMID 11799066, 11799067, 15525513, 15706352, 15782160, 15861133]; CDC25C (BIND) [PMID 11799066]; CDC27 (BIND) [PMID 10766737, 11799066, 11799067, 15525513, 15782160]; CDC42EP1 (BioGRID) [PMID 35253629]; CDC42EP5 (BIND) [PMID 11799067, 15525513, 15782160]; CDC6 (BIND) [PMID 10766737, 11799066, 11799067, 15525513, 15782160]; CDCA3 (BIND) [PMID 11799066, 11799067, 15525513, 15782160]; CDH1 (BIND) [PMID 11799067, 15525513, 15782160]; CDH13 (BIND) [PMID 11799067, 15525513, 15782160]; CDK1 (BIND) [PMID 10766737, 11799067, 15525513, 15782160]; CDK14 (BIND) [PMID 11799067, 15525513, 15782160]; CDK2 (IntAct/BioGRID/HPRD) [PMID 10082561, 12096339, 25852190, 33961781, 35253629]; CDK4 (BIND/IntAct/BioGRID) [PMID 11799066, 11799067, 15525513, 15782160, 27173435]; CDK7 (BIND) [PMID 11799067, 15525513, 15706352, 15782160]; CDKN1A (BIND/BioGRID) [PMID 11799066, 11799067, 15525513, 15782160, 33961781]; CDKN1B (BIND) [PMID 11799066, 11799067, 15525513, 15782160]; CDKN2A (BIND) [PMID 11799067, 15525513, 15782160]; CDKN2AIP (BioGRID) [PMID 33961781].
E2F4 interacts with CEBPA (BioGRID/HPRD) [PMID 10082561, 12757710, 15107404, 18239623]; CEBPB (BIND) [PMID 10766737, 11799067, 15525513, 15782160]; CEBPZ (BioGRID) [PMID 35253629]; CEL (BIND) [PMID 11799067, 15525513, 15782160]; CELSR1 (BIND) [PMID 11799066, 11799067, 15525513, 15782160]; CENPE (BIND) [PMID 10766737, 11799067, 15525513, 15782160]; CENPN (BIND) [PMID 11799067, 15525513, 15782160]; CENPO (BIND) [PMID 11799066]; CEP250 (BIND) [PMID 10766737, 11799067, 15525513, 15782160]; CFAP298 (BIND) [PMID 15525513, 15782160]; CFH (BioGRID) [PMID 34943047]; CGAS (BIND) [PMID 11799066, 11799067, 15525513, 15782160]; CHMP1B (BIND) [PMID 11799066, 11799067, 15525513]; CHMP2A (IntAct/BioGRID) [PMID 21988832, 35253629]; CHUK (BioGRID) [PMID 18542057]; CIRBP (BioGRID) [PMID 35253629]; CITED1 (BIND) [PMID 11799066, 11799067, 15525513, 15782160]; CITED2 (BIND) [PMID 11799066, 11799067, 15525513, 15782160]; CKS2 (BIND) [PMID 11799067, 15525513, 15782160]; CLASP2 (BIND) [PMID 10766737, 11799067, 15525513, 15782160]; CLDN12 (BIND) [PMID 11799067, 15525513, 15782160]; CLIC4 (BioGRID) [PMID 35253629]; CLN5 (BIND) [PMID 11799067, 15525513, 15782160]; CLPB (BioGRID) [PMID 35253629]; CLPTM1L (BioGRID) [PMID 35253629].
E2F4 interacts with CLU (BIND) [PMID 11799067, 15525513, 15706352, 15782160]; CMSS1 (BioGRID) [PMID 35253629]; CNGB3 (BIND) [PMID 11799067, 15525513, 15706352, 15782160]; CNN3 (BioGRID) [PMID 35253629]; CNOT3 (BIND) [PMID 11799067, 15525513, 15782160]; CNOT4 (BIND) [PMID 11799067, 15525513, 15782160]; CNPY2 (BioGRID) [PMID 35253629]; CNR1 (BIND) [PMID 11799066, 11799067, 15525513, 15782160]; CNTNAP2 (BIND) [PMID 11799067, 15525513, 15782160]; COIL (BioGRID) [PMID 35253629]; COL18A1 (BioGRID) [PMID 35253629]; COL5A1 (BioGRID) [PMID 35253629]; COLGALT1 (BioGRID) [PMID 35253629]; COP1 (BIND) [PMID 11799066, 11799067, 15525513, 15706352, 15782160, 15861133]; COPB2 (BioGRID) [PMID 35253629]; COPE (BioGRID) [PMID 35253629]; COPS8 (BioGRID) [PMID 35253629]; COPZ1 (BioGRID) [PMID 35253629]; COPZ2 (BIND) [PMID 10766737, 11799066, 11799067, 15525513, 15782160]; CORO1B (BioGRID) [PMID 35253629]; COX5B (BIND) [PMID 11799067, 15525513, 15782160]; COX6C (BioGRID) [PMID 35253629]; CPNE1 (BIND) [PMID 10766737, 11799067, 15525513, 15782160]; CRAT (BIND) [PMID 11799067, 15525513, 15782160]; CREB1 (BIND) [PMID 11799067, 15525513, 15782160].
E2F4 interacts with CREG1 (BioGRID) [PMID 35253629]; CRIP1 (BIND) [PMID 11799067, 15525513, 15706352, 15782160]; CRYZL1 (BIND) [PMID 15525513, 15782160]; CSDE1 (BIND) [PMID 11799066]; CSF2 (BIND) [PMID 11799067, 15525513, 15706352, 15782160]; CSNK1E (BIND) [PMID 11799066, 11799067, 15525513, 15782160]; CSNK2A1 (BIND/BioGRID) [PMID 10766737, 11799067, 15525513, 15782160, 35253629]; CSNK2B (BioGRID) [PMID 35253629]; CSRP1 (BIND) [PMID 11799066, 11799067, 15525513, 15706352, 15782160, 15861133]; CSRP2 (BioGRID) [PMID 35253629]; CSTB (BioGRID) [PMID 35253629]; CSTF3 (BIND) [PMID 11799067, 15525513, 15782160]; CT45A6 (BioGRID) [PMID 35253629]; CTAG1B (BIND) [PMID 11799066, 11799067, 15525513, 15782160]; CTBP1 (BioGRID) [PMID 21102443]; CTDSPL (BIND) [PMID 10766737, 11799067, 15525513, 15782160]; CTF1 (BIND) [PMID 11799067, 15525513, 15782160]; CTNNA1 (BioGRID) [PMID 35253629]; CTSD (BIND) [PMID 11799067, 15525513, 15782160]; CUTA (BioGRID) [PMID 35253629]; CWC15 (BioGRID) [PMID 35253629]; CWF19L1 (BioGRID) [PMID 35253629]; CXCL10 (BIND) [PMID 10766737, 11799067, 15525513, 15782160]; CXCL8 (BIND) [PMID 10766737, 11799067, 15525513, 15782160]; CYB5R3 (BIND/BioGRID) [PMID 11799066, 11799067, 15525513, 15782160, 35253629].
E2F4 interacts with CYP19A1 (BIND) [PMID 11799066, 11799067, 15525513, 15782160]; CYP1A1 (BIND) [PMID 11799066, 11799067, 15525513, 15782160]; CYP24A1 (BIND) [PMID 10766737, 11799067, 15525513, 15782160]; CYP4A11 (BIND) [PMID 11799066, 11799067, 15525513, 15706352, 15782160, 15861133]; CYTH2 (BIND) [PMID 11799067, 15525513, 15782160]; DAPK1 (BIND) [PMID 11799067, 15525513, 15782160]; DCN (BIND) [PMID 11799066, 11799067, 15525513, 15782160]; DDB2 (BIND) [PMID 11799067, 15525513, 15782160]; DDOST (BioGRID) [PMID 35253629]; DDX10 (BioGRID) [PMID 35253629]; DDX11 (BIND) [PMID 11799066, 11799067, 15525513, 15782160]; DDX18 (BIND) [PMID 11799067, 15525513, 15782160]; DDX28 (BIND) [PMID 11799066]; DDX39B (BioGRID) [PMID 35253629]; DDX3X (BIND) [PMID 11799066, 11799067, 15525513, 15782160]; DDX3Y (BIND) [PMID 11799067, 15525513, 15782160]; DDX47 (BioGRID) [PMID 35253629]; DDX6 (BioGRID) [PMID 35253629]; DECR2 (BIND) [PMID 11799067, 15525513, 15782160]; DEPDC5 (BIND) [PMID 11799066, 11799067, 15525513, 15782160]; DHPS (BIND) [PMID 11799066]; DHRS4L1 (BioGRID) [PMID 35253629]; DHX30 (BioGRID/HPRD) [PMID 17255935, 35253629]; DHX36 (BioGRID) [PMID 35253629]; DHX8 (BIND) [PMID 10766737, 11799066, 11799067, 15525513, 15782160].
E2F4 interacts with DKC1 (BIND) [PMID 11799066, 11799067, 15525513, 15782160]; DLG2 (BIND) [PMID 11799067, 15525513, 15782160]; DLGAP5 (BIND) [PMID 11799067, 15525513, 15706352, 15782160]; DLST (BioGRID) [PMID 35253629]; DMC1 (BIND) [PMID 11799066, 11799067, 15525513, 15782160]; DNAJA3 (BioGRID) [PMID 35253629]; DNAJB12 (BioGRID) [PMID 35253629]; DNAJC28 (BIND) [PMID 15525513, 15782160]; DNAJC8 (BioGRID) [PMID 35253629]; DNAJC9 (BioGRID) [PMID 35253629]; DNALI1 (BIND) [PMID 11799066, 11799067, 15525513, 15706352, 15782160, 15861133]; DNASE1L1 (BIND) [PMID 11799066, 11799067, 15525513, 15782160]; DNMT3L (BioGRID) [PMID 24952347]; DOLK (BIND) [PMID 11799067, 15525513, 15782160]; DOLPP1 (BIND) [PMID 11799067, 15525513, 15782160]; DPP9 (BIND) [PMID 11799067, 15525513, 15782160]; DPYSL2 (BioGRID) [PMID 35253629]; DROSHA (BIND) [PMID 11799066]; DSCAM (BIND) [PMID 15525513, 15782160]; DUOX2 (BIND) [PMID 11799066]; DUSP1 (BIND) [PMID 11799067, 15525513, 15706352, 15782160]; E2F1 (BioGRID/HPRD) [PMID 17255939, 24981860]; E2F2 (BIND/BioGRID) [PMID 11799066, 11799067, 15525513, 15706352, 15782160, 15861133 and 1 more]; E2F3 (BioGRID) [PMID 24981860]; E2F5 (BioGRID/HPRD) [PMID 12150994, 17255939, 24981860].
E2F4 interacts with E2F6 (BioGRID) [PMID 24981860]; EBAG9 (BIND) [PMID 11799067, 15525513, 15706352, 15782160]; EBNA1BP2 (BIND) [PMID 11799066, 11799067, 15525513, 15706352, 15782160, 15861133]; ECI1 (BioGRID) [PMID 35253629]; EEF1A1 (BIND) [PMID 11799066, 11799067, 15525513, 15782160]; EEF1A2 (BioGRID) [PMID 35253629]; EFHC1 (BIND) [PMID 11799066]; EFHD2 (BioGRID) [PMID 35253629]; EGFR (BioGRID) [PMID 28065597]; EGR1 (BIND) [PMID 11799067, 15525513, 15706352, 15782160]; EGR2 (BIND) [PMID 10766737, 11799067, 15525513, 15782160]; EHBP1L1 (BioGRID) [PMID 35253629]; EHD1 (BIND) [PMID 11799067, 15525513, 15782160]; EHD2 (BioGRID) [PMID 35253629]; EHD3 (BIND) [PMID 11799067, 15525513, 15782160]; EIF2A (BioGRID) [PMID 35253629]; EIF2S3 (BioGRID) [PMID 35253629]; EIF3A (BioGRID) [PMID 35253629]; EIF3K (BioGRID) [PMID 35253629]; EIF4ENIF1 (BIND) [PMID 11799066, 11799067, 15525513, 15782160]; EIF4G1 (BioGRID) [PMID 35253629]; EIF5B (BioGRID) [PMID 35253629]; EIF6 (BIND/BioGRID) [PMID 10766737, 11799067, 15525513, 15782160, 35253629]; ELK1 (BIND) [PMID 11799066, 11799067, 15525513, 15782160]; ELN (BIND) [PMID 11799067, 15525513, 15782160].
E2F4 interacts with EMC4 (BIND) [PMID 11799066, 11799067, 15525513, 15782160]; EMD (BIND) [PMID 11799066, 11799067, 15525513, 15782160]; EMG1 (BioGRID) [PMID 35253629]; EMILIN2 (BIND) [PMID 11799066, 11799067, 15525513]; ENO1 (BioGRID) [PMID 22658674]; ENO2 (BIND) [PMID 11799066, 11799067, 15525513, 15782160]; ENPP2 (BIND) [PMID 11799067, 15525513, 15706352, 15782160]; EP300 (BIND/BioGRID) [PMID 11799066, 11799067, 15525513, 15782160, 21102443, 35831314]; EPAS1 (BIND) [PMID 11799066, 11799067, 15525513, 15782160]; EPHA3 (BIND) [PMID 10766737, 11799067, 15525513, 15782160]; ERBB2 (BIND) [PMID 10766737, 11799066, 11799067, 15525513, 15782160]; ERC1 (BIND) [PMID 11799066, 11799067, 15525513, 15782160]; ERCC1 (BIND) [PMID 11799067, 15525513, 15782160]; ERCC2 (BIND) [PMID 11799067, 15525513, 15782160]; ERCC3 (BIND) [PMID 11799067, 15525513, 15782160]; ERCC6 (BioGRID) [PMID 35253629]; ERCC8 (BIND) [PMID 11799067, 15525513, 15706352, 15782160]; ERGIC1 (BioGRID) [PMID 35253629]; ERGIC3 (BIND) [PMID 10766737, 11799067, 15525513, 15782160]; ERO1A (BIND) [PMID 11799067, 15525513, 15706352, 15782160]; ERVW-1 (BIND) [PMID 11799067, 15525513, 15782160]; EVA1C (BIND) [PMID 15525513, 15782160]; EXOSC4 (BioGRID) [PMID 35253629]; EXOSC9 (BioGRID) [PMID 35253629]; EXT1 (BIND) [PMID 11799067, 15525513, 15706352, 15782160].
E2F4 interacts with EZR (BIND) [PMID 11799066, 11799067, 15525513, 15782160]; F7 (BIND) [PMID 11799067, 15525513, 15782160]; FAAH (BIND) [PMID 11799066, 11799067, 15525513, 15706352, 15782160, 15861133]; FAM234A (BIND) [PMID 11799067, 15525513, 15782160]; FAM3A (BIND) [PMID 11799066, 11799067, 15525513, 15782160]; FANCD2 (BIND) [PMID 11799066]; FAS (BIND) [PMID 10766737, 11799067, 15525513, 15782160]; FASLG (BIND) [PMID 11799066, 11799067, 15525513, 15706352, 15782160, 15861133]; FAU (BioGRID) [PMID 35253629]; FBXO7 (BIND) [PMID 11799066, 11799067, 15525513, 15782160]; FBXO8 (BIND) [PMID 10766737, 11799067, 15525513, 15782160]; FGF1 (BIND) [PMID 11799067, 15525513, 15706352, 15782160]; FGF2 (BIND) [PMID 10766737, 11799067, 15525513, 15782160]; FGF4 (BIND) [PMID 11799067, 15525513, 15782160]; FGFR1 (BIND) [PMID 11799067, 15525513, 15706352, 15782160]; FGFR4 (BIND) [PMID 11799067, 15525513, 15706352, 15782160]; FH (BioGRID) [PMID 35253629]; FHIT (BIND) [PMID 10766737, 11799067, 15525513, 15782160]; FHL2 (BIND/BioGRID) [PMID 12411495]; FKBP3 (BioGRID) [PMID 35253629]; FLI1 (BIND) [PMID 11799067, 15525513, 15782160]; FLNA (BIND) [PMID 11799066, 11799067, 15525513, 15782160]; FLRT1 (BIND) [PMID 11799067, 15525513, 15782160]; FMR1 (BioGRID) [PMID 35253629]; FOS (BIND) [PMID 11799067, 15525513, 15706352, 15782160].
E2F4 interacts with FOSB (BIND) [PMID 11799067, 15525513, 15782160]; FOSL1 (BIND) [PMID 11799067, 15525513, 15782160]; FOXD1 (BIND) [PMID 11799067, 15525513, 15706352, 15782160]; FOXD3 (BIND) [PMID 11799066]; FOXN3 (BIND) [PMID 11799067, 15525513, 15706352, 15782160]; FOXO3 (BIND) [PMID 11799066, 11799067, 15525513, 15782160]; FOXP4 (BIND) [PMID 11799066, 11799067, 15525513, 15782160]; FST (BIND) [PMID 11799067, 15525513, 15706352, 15782160]; FTH1 (BioGRID) [PMID 35253629]; FTSJ3 (BioGRID) [PMID 35253629]; FUT3 (BIND) [PMID 11799067, 15525513, 15782160]; FXR1 (BioGRID) [PMID 35253629]; FZD1 (BIND) [PMID 11799067, 15525513, 15782160]; FZD8 (BIND) [PMID 10766737, 11799067, 15525513, 15782160]; G6PD (BIND) [PMID 11799066, 11799067, 15525513, 15782160]; GADD45G (BIND) [PMID 11799067, 15525513, 15782160]; GAL (BIND) [PMID 11799067, 15525513, 15782160]; GAL3ST1 (BIND) [PMID 11799066, 11799067, 15525513, 15782160]; GALNT10 (BIND) [PMID 11799067, 15525513, 15706352, 15782160]; GALNT11 (BIND) [PMID 11799067, 15525513, 15782160]; GANAB (BioGRID) [PMID 35253629]; GAP43 (BIND) [PMID 10766737, 11799067, 15525513, 15782160]; GAPDH (BIND) [PMID 11799066, 11799067, 15525513, 15782160]; GART (BIND) [PMID 15525513, 15782160]; GBGT1 (BIND) [PMID 11799067, 15525513, 15782160].
E2F4 interacts with GCC1 (BIND) [PMID 11799067, 15525513, 15782160]; GDF15 (BIND) [PMID 11799067, 15525513, 15782160]; GDI1 (BIND) [PMID 11799066, 11799067, 15525513, 15782160]; GET1 (BIND) [PMID 15525513, 15782160]; GGNBP2 (BIND) [PMID 10766737, 11799066, 11799067, 15525513, 15782160]; GIPC1 (BIND) [PMID 11799067, 15525513, 15782160]; GJA1 (BIND) [PMID 11799066, 11799067, 15525513, 15782160]; GJB1 (BIND) [PMID 11799066, 11799067, 15525513, 15782160]; GLRX (BIND) [PMID 11799067, 15525513, 15706352, 15782160]; GMNN (IntAct/BioGRID) [PMID 28514442, 33961781]; GMPPA (BIND) [PMID 11799067, 15525513, 15782160]; GNAI1 (BioGRID) [PMID 35253629]; GNL3 (BioGRID) [PMID 35253629]; GOLT1B (BIND) [PMID 11799066]; GORASP2 (BioGRID) [PMID 35253629]; GOT2 (BioGRID) [PMID 35253629]; GPI (BIND) [PMID 11799067, 15525513, 15782160]; GPKOW (BioGRID) [PMID 35253629]; GPS1 (BIND) [PMID 11799066, 11799067, 15525513, 15782160]; GPX1 (BioGRID) [PMID 35253629]; GRIA3 (BIND) [PMID 11799066, 11799067, 15525513, 15782160]; GRID1 (BIND) [PMID 10766737, 11799067, 15525513, 15782160]; GRWD1 (BioGRID) [PMID 35253629]; GSG1 (BIND) [PMID 11799066, 11799067, 15525513, 15782160]; GSTK1 (BioGRID) [PMID 35253629].
E2F4 interacts with GSTP1 (BIND) [PMID 11799067, 15525513, 15782160]; GTF2E2 (BIND) [PMID 11799067, 15525513, 15706352, 15782160]; GTF2H1 (BIND) [PMID 11799067, 15525513, 15782160]; GTF2H4 (BIND) [PMID 11799066]; GTPBP1 (BioGRID) [PMID 29395067, 35253629]; GYPC (BIND) [PMID 11799067, 15525513, 15782160]; H1-0 (BioGRID) [PMID 35253629]; H2AC20 (BIND) [PMID 11799066, 11799067, 15525513, 15706352, 15782160, 15861133]; H2AC25 (BIND) [PMID 11799066, 11799067, 15525513, 15706352, 15782160, 15861133]; H2AC4 (BIND) [PMID 11799066]; H2AC6 (BIND) [PMID 11799066, 11799067, 15525513, 15782160]; H2AC8 (BIND) [PMID 11799066]; H2BC11 (BIND) [PMID 11799066, 11799067, 15525513, 15782160]; H2BC13 (BIND) [PMID 11799066, 11799067, 15525513, 15782160]; H3-7 (BioGRID) [PMID 35253629]; HAT1 (BioGRID) [PMID 35253629]; HAVCR1 (BIND) [PMID 11799067, 15525513, 15706352, 15782160]; HBB (BIND) [PMID 11799067, 15525513, 15782160]; HBE1 (BIND) [PMID 11799067, 15525513, 15782160]; HCFC1 (BioGRID) [PMID 17612494]; HDAC1 (DIP/BioGRID/HPRD) [PMID 9724731, 9858615, 17255939, 21102443, 23060449]; HDAC2 (HPRD) [PMID 17255939]; HDAC3 (BIND/BioGRID/HPRD) [PMID 11799067, 15525513, 15706352, 15782160, 17255939, 22508987]; HDAC7 (BIND) [PMID 11799066, 11799067, 15525513, 15782160]; HERPUD1 (BIND) [PMID 11799067, 15525513, 15706352, 15782160].
E2F4 interacts with HESX1 (BIND) [PMID 10766737, 11799067, 15525513, 15782160]; HEXIM1 (BioGRID) [PMID 35253629]; HEY1 (BIND) [PMID 11799067, 15525513, 15706352, 15782160]; HIF1A (BIND) [PMID 11799067, 15525513, 15706352, 15782160]; HIPK2 (BIND) [PMID 11799067, 15525513, 15782160]; HIRA (BioGRID) [PMID 23602572]; HLA-A (BIND) [PMID 11799066, 11799067, 15525513, 15782160]; HLA-C (BioGRID) [PMID 35253629]; HMGA1 (BioGRID) [PMID 35253629]; HMGB3 (BIND) [PMID 11799066, 11799067, 15525513, 15782160]; HMGN1 (BIND) [PMID 15525513, 15782160]; HMGN4 (BioGRID) [PMID 35253629]; HMOX1 (BIND) [PMID 11799066, 11799067, 15525513, 15782160]; HNF4A (BIND) [PMID 14988562]; HNRNPA1 (BIND) [PMID 11799066]; HOXA1 (BIND) [PMID 11799067, 15525513, 15782160]; HOXA10 (BIND) [PMID 11799067, 15525513, 15782160]; HOXA11 (BIND) [PMID 11799067, 15525513, 15782160]; HOXA13 (BIND) [PMID 11799067, 15525513, 15782160]; HOXA3 (BIND) [PMID 11799067, 15525513, 15782160]; HOXA5 (BIND) [PMID 11799067, 15525513, 15782160]; HOXA6 (BIND) [PMID 11799067, 15525513, 15782160]; HOXA7 (BIND) [PMID 11799067, 15525513, 15782160]; HOXA9 (BIND) [PMID 11799067, 15525513, 15782160]; HOXC10 (BIND) [PMID 11799066, 11799067, 15525513, 15782160].
E2F4 interacts with HOXC8 (BIND) [PMID 11799066, 11799067, 15525513, 15782160]; HP1BP3 (BioGRID) [PMID 35253629]; HPSE2 (BIND) [PMID 10766737, 11799067, 15525513, 15782160]; HS6ST3 (BIND) [PMID 11799067, 15525513, 15782160]; HSD17B7 (BIND/BioGRID) [PMID 11799066, 11799067, 15525513, 15706352, 15782160, 15861133 and 1 more]; HSDL2 (BIND) [PMID 11799067, 15525513, 15782160]; HSPA14 (BioGRID) [PMID 35253629]; HUWE1 (BioGRID) [PMID 35253629]; HYOU1 (BioGRID) [PMID 35253629]; ICAM1 (BIND) [PMID 11799067, 15525513, 15782160]; ID2 (BioGRID) [PMID 16776654]; ID3 (IntAct/BioGRID) [PMID 20211142]; IDH3B (BIND) [PMID 10766737, 11799067, 15525513, 15782160]; IER2 (BIND) [PMID 11799067, 15525513, 15782160]; IER5L (BIND) [PMID 11799067, 15525513, 15782160]; IFITM1 (BioGRID) [PMID 35253629]; IFNAR1 (BIND) [PMID 15525513, 15782160]; IFNGR2 (BIND) [PMID 15525513, 15782160]; IFNW1 (BIND) [PMID 11799067, 15525513, 15782160]; IGF2 (BIND) [PMID 11799067, 15525513, 15782160]; IGF2-AS (BIND) [PMID 11799067, 15525513, 15782160]; IGFBP2 (BIND) [PMID 11799067, 15525513, 15782160]; IGFBP6 (BIND) [PMID 11799066, 11799067, 15525513, 15782160]; IKBKB (BioGRID) [PMID 18542057]; IKBKG (BIND) [PMID 11799066, 11799067, 15525513, 15782160].
E2F4 interacts with IL10RB (BIND) [PMID 15525513, 15782160]; IL11 (BIND) [PMID 11799067, 15525513, 15782160]; IL1B (BIND) [PMID 11799067, 15525513, 15782160]; IL3 (BIND) [PMID 11799067, 15525513, 15706352, 15782160]; IL4 (BIND) [PMID 11799067, 15525513, 15706352, 15782160]; IL5 (BIND) [PMID 11799067, 15525513, 15706352, 15782160]; IL9 (BIND) [PMID 11799067, 15525513, 15706352, 15782160]; IMP3 (BioGRID) [PMID 35253629]; ING1 (BIND) [PMID 11799067, 15525513, 15782160]; INSR (BIND) [PMID 11799067, 15525513, 15782160]; IPO8 (BIND) [PMID 11799066, 11799067, 15525513, 15782160]; IRAK1 (BIND) [PMID 11799066, 11799067, 15525513, 15782160]; IRF1 (BIND) [PMID 11799067, 15525513, 15706352, 15782160]; IRF2BP2 (BioGRID) [PMID 35253629]; ITGAX (BIND) [PMID 11799067, 15525513, 15782160]; ITGB3BP (BIND) [PMID 11799066, 11799067, 15525513, 15706352, 15782160, 15861133]; ITPR3 (BIND) [PMID 11799066, 11799067, 15525513, 15782160]; ITSN1 (BIND) [PMID 15525513, 15782160]; IWS1 (BioGRID) [PMID 35253629]; JMJD1C (BIND) [PMID 10766737, 11799067, 15525513, 15782160]; JPH2 (BIND) [PMID 10766737, 11799067, 15525513, 15782160]; JUN (BIND) [PMID 11799066, 11799067, 15525513, 15706352, 15782160, 15861133]; JUNB (BIND) [PMID 11799067, 15525513, 15782160]; JUND (BIND) [PMID 11799067, 15525513, 15782160]; KARS1 (BioGRID) [PMID 35253629].
E2F4 interacts with KAT2A (BioGRID) [PMID 11418595]; KAT5 (IntAct/BioGRID/HPRD) [PMID 17255939, 32296183]; KATNAL1 (BIND) [PMID 11799067, 15525513, 15782160]; KCNAB1 (BIND) [PMID 10766737, 11799067, 15525513, 15782160]; KCNAB2 (BIND) [PMID 11799066, 11799067, 15525513, 15706352, 15782160, 15861133]; KCNJ12 (BIND) [PMID 10766737, 11799066, 11799067, 15525513, 15782160]; KCNJ14 (BIND) [PMID 11799067, 15525513, 15782160]; KCNJ15 (BIND) [PMID 15525513, 15782160]; KDM1A (BioGRID) [PMID 35253629]; KGD4 (BioGRID) [PMID 35253629]; KLF5 (BIND) [PMID 11799067, 15525513, 15782160]; KLK3 (BIND) [PMID 11799067, 15525513, 15782160]; KMT2A (BioGRID) [PMID 16951254]; KPNA5 (BioGRID) [PMID 35253629]; KRT6B (BIND) [PMID 11799066, 11799067, 15525513, 15782160]; KRT8 (BIND) [PMID 11799066, 11799067, 15525513, 15782160]; KRTAP6-3 (BIND) [PMID 15525513, 15782160]; KTN1 (BioGRID) [PMID 35253629]; L3MBTL3 (IntAct/DIP) [PMID 17517653]; LACTB (BIND) [PMID 12629508]; LAMA3 (BIND) [PMID 11799066, 11799067, 15525513]; LAMA4 (BIND) [PMID 11799066, 11799067, 15525513, 15782160]; LAMA5 (BioGRID) [PMID 35253629]; LAPTM4A (BIND) [PMID 11799067, 15525513, 15782160]; LAS1L (BIND) [PMID 11799066, 11799067, 15525513, 15782160].
E2F4 interacts with LBX1 (HPRD) [PMID 17255939]; LCA5L (BIND) [PMID 15525513, 15782160]; LENG1 (BIND) [PMID 11799067, 15525513, 15782160]; LENG8 (BIND) [PMID 11799067, 15525513, 15782160]; LENG9 (BIND) [PMID 11799067, 15525513, 15782160]; LGALS8 (BIND) [PMID 11799066, 11799067, 15525513, 15706352, 15782160, 15861133]; LHX4 (BIND) [PMID 11799066, 11799067, 15525513, 15706352, 15782160, 15861133]; LIG1 (BIND) [PMID 11799067, 15525513, 15782160]; LIMS1 (BIND) [PMID 11799067, 15525513, 15782160]; LIN37 (IntAct/BioGRID) [PMID 17531812, 17671431, 33961781]; LIN54 (IntAct/BioGRID) [PMID 17531812, 17671431]; LIN9 (IntAct/BioGRID/HPRD) [PMID 17159899, 17531812, 17563750, 17671431, 33961781]; LINC00479 (BIND) [PMID 15525513, 15782160]; LINC02913 (BIND) [PMID 11799067, 15525513, 15782160]; LMNB2 (BIND) [PMID 11799067, 15525513, 15782160]; LMO1 (BIND) [PMID 11799067, 15525513, 15782160]; LMO7 (BIND) [PMID 11799067, 15525513, 15782160]; LONP1 (BioGRID) [PMID 35253629]; LPL (BioGRID) [PMID 35253629]; LRBA (BIND) [PMID 10766737, 11799067, 15525513, 15782160]; LRCH3 (BioGRID) [PMID 35253629]; LRP1B (BIND) [PMID 11799067, 15525513, 15782160]; LRPPRC (BioGRID) [PMID 35253629]; LRRC17 (BIND) [PMID 11799067, 15525513, 15782160]; LRRK2 (IntAct/BioGRID) [PMID 29513927].
E2F4 interacts with LSM12 (BioGRID) [PMID 35253629]; LSM14A (BioGRID) [PMID 35253629]; LSM5 (BIND) [PMID 11799067, 15525513, 15782160]; LSM6 (BioGRID) [PMID 35253629]; LTB4R2 (BIND) [PMID 11799067, 15525513, 15706352, 15782160]; LTF (BIND) [PMID 10766737, 11799067, 15525513, 15782160]; LUC7L (BIND) [PMID 11799067, 15525513, 15782160]; LUC7L2 (BioGRID) [PMID 35253629]; MAGEA12 (BIND) [PMID 11799066, 11799067, 15525513, 15782160]; MAGEC2 (BIND) [PMID 11799066, 11799067, 15525513, 15782160]; MAGED2 (BioGRID) [PMID 35253629]; MAGOH (BioGRID) [PMID 35253629]; MAN1A2 (BIND) [PMID 11799066, 11799067, 15525513, 15706352, 15782160, 15861133]; MANF (BIND) [PMID 10766737, 11799067, 15525513, 15782160]; MAP1A (BIND) [PMID 11799066, 11799067, 15525513, 15782160]; MAP3K1 (BIND) [PMID 11799067, 15525513, 15706352, 15782160]; MAP3K7 (BIND) [PMID 11799066, 11799067, 15525513, 15782160]; MAP4 (BioGRID) [PMID 35253629]; MAPKAPK3 (BIND) [PMID 10766737, 11799067, 15525513, 15782160]; MARS1 (BIND) [PMID 11799066, 11799067, 15525513, 15782160]; MCAM (BioGRID) [PMID 35253629]; MCF2L (BIND) [PMID 11799067, 15525513, 15782160]; MCL1 (BIND) [PMID 11799066, 11799067, 15525513, 15706352, 15782160, 15861133]; MCM10 (BIND) [PMID 11799066]; MCM2 (BioGRID) [PMID 35253629].
E2F4 interacts with MCM6 (BioGRID) [PMID 35253629]; MCM7 (BioGRID) [PMID 35253629]; MCU (BioGRID) [PMID 35253629]; MDFI (BIND) [PMID 11799066, 11799067, 15525513, 15782160]; MDFIC (BIND) [PMID 11799067, 15525513, 15782160]; MDH2 (BIND) [PMID 11799067, 15525513, 15782160]; MDM2 (BIND) [PMID 11799066, 11799067, 15525513, 15782160]; ME1 (BIND) [PMID 11799066, 11799067, 15525513, 15782160]; MECP2 (BIND) [PMID 11799066, 11799067, 15525513, 15782160]; MED13 (BIND) [PMID 10766737, 11799066, 11799067, 15525513, 15782160]; MED30 (BioGRID) [PMID 35253629]; MEIS1 (BIND) [PMID 11799067, 15525513, 15782160]; MELK (BIND) [PMID 11799067, 15525513, 15782160]; MEN1 (BIND) [PMID 11799067, 15525513, 15782160]; MEPCE (BioGRID) [PMID 35253629]; MET (BIND) [PMID 11799067, 15525513, 15782160]; METAP2 (BIND) [PMID 11799066, 11799067, 15525513, 15782160]; METTL2B (BIND) [PMID 11799067, 15525513, 15782160]; MFAP1 (BIND) [PMID 11799066, 11799067, 15525513, 15782160]; MFGE8 (BIND) [PMID 11799066, 11799067, 15525513, 15782160]; MFHAS1 (IntAct/BioGRID) [PMID 29513927]; MGA (BioGRID) [PMID 12748276]; MGAT2 (BIND) [PMID 11799067, 15525513, 15782160]; MGST2 (BioGRID) [PMID 35253629]; MIB1 (BioGRID) [PMID 31462741].
E2F4 interacts with MICAL3 (BioGRID) [PMID 35253629]; MIF (BioGRID) [PMID 35253629]; MIGA2 (BIND) [PMID 11799067, 15525513, 15782160]; MINDY3 (BIND) [PMID 10766737, 11799067, 15525513, 15782160]; MIR17HG (BIND) [PMID 11799067, 15525513, 15782160]; MIS18A (BIND) [PMID 15525513, 15782160]; MKI67 (BIND) [PMID 10766737, 11799067, 15525513, 15782160]; MKRN2 (BIND) [PMID 10766737, 11799067, 15525513, 15782160]; MLH1 (BIND) [PMID 10766737, 11799067, 15525513, 15782160]; MME (BIND) [PMID 10766737, 11799067, 15525513, 15782160]; MMP1 (BIND) [PMID 11799067, 15525513, 15782160]; MMP14 (BIND) [PMID 11799067, 15525513, 15706352, 15782160]; MMP2 (BIND) [PMID 11799067, 15525513, 15782160]; MOGS (BioGRID) [PMID 35253629]; MORC2 (BIND) [PMID 11799066, 11799067, 15525513, 15782160]; MORF4L1 (BioGRID) [PMID 35253629]; MOV10 (BioGRID) [PMID 22658674]; MPG (BIND) [PMID 11799067, 15525513, 15782160]; MPHOSPH10 (BioGRID) [PMID 35253629]; MPV17 (BIND) [PMID 11799067, 15525513, 15782160]; MRFAP1 (BioGRID) [PMID 35253629]; MRPL11 (BioGRID) [PMID 35253629]; MRPL14 (BioGRID) [PMID 35253629]; MRPL23 (BIND/BioGRID) [PMID 11799067, 15525513, 15782160, 35253629]; MRPL41 (BioGRID) [PMID 35253629].